Organism: Homo sapiens
Source: Human Phenotype Ontology gene annotations

Genes with this phenotype in their diseases (15):
- BRAF (B-Raf proto-oncogene, serine/threonine kinase): lung cancer (OMIM:211980)
- CASP8 (caspase 8): lung cancer (OMIM:211980)
- CYP2A6 (cytochrome P450 family 2 subfamily A member 6): lung cancer (OMIM:211980)
- EGFR (epidermal growth factor receptor): lung cancer (OMIM:211980)
- ERBB2 (erb-b2 receptor tyrosine kinase 2): lung cancer (OMIM:211980)
- ERCC6 (ERCC excision repair 6, chromatin remodeling factor): lung cancer (OMIM:211980)
- FASLG (Fas ligand): lung cancer (OMIM:211980)
- IRF1 (interferon regulatory factor 1): lung cancer (OMIM:211980)
- KRAS (KRas proto-oncogene, GTPase): lung cancer (OMIM:211980)
- MAP3K8 (mitogen-activated protein kinase kinase kinase 8): lung cancer (OMIM:211980)
- PIK3CA (phosphatidylinositol-4,5-bisphosphate 3-kinase catalytic subunit alpha): lung cancer (OMIM:211980)
- PPP2R1B (protein phosphatase 2 scaffold subunit Abeta): lung cancer (OMIM:211980)
- PRKN (parkin RBR E3 ubiquitin protein ligase): lung cancer (OMIM:211980)
- SLC67A1 (solute carrier family 67 member 1): lung cancer (OMIM:211980)
- SPRED1 (sprouty related EVH1 domain containing 1): Legius syndrome (ORPHA:137605, very rare)

Further genes annotated to more specific terms (8):
- BAP1 (BRCA1 associated deubiquitinase 1)
- CDKN2A (cyclin dependent kinase inhibitor 2A)
- CTNNB1 (catenin beta 1)
- NDUFAF6 (NADH:ubiquinone oxidoreductase complex assembly factor 6)
- PRKAR1A (protein kinase cAMP-dependent type I regulatory subunit alpha)
- TERT (telomerase reverse transcriptase)
- TP53 (tumor protein p53)
- ZNRF3 (zinc and ring finger 3)

Phenotype: Non-small cell lung carcinoma
Identifier: HP:0030358
Synonyms: Non-small cell lung cancer
Parent terms: is a Neoplasm of the lung
Child terms with annotated genes: Lung adenocarcinoma (22)
